Organism: Macaca mulatta
Source: Gene Ontology annotations
Aspect: biological process
Evidence codes: IBA biological aspect of ancestor; IEA electronic annotation

Genes annotated directly (3):
- PSMD10 (proteasome 26S subunit, non-ATPase 10): involved in, IEA
- PSMD5 (proteasome 26S subunit, non-ATPase 5): involved in, IEA
- PSMD9 (proteasome 26S subunit, non-ATPase 9): involved in, IBA; IEA

GO term: proteasome regulatory particle assembly
The aggregation, arrangement and bonding together of a mature, active proteasome regulatory particle complex.
Identifier: GO:0070682
Synonyms: proteasome regulatory complex assembly
Parent terms: is a proteasome assembly
